Relations of Homo sapiens FAUP1 in curated interaction databases, through Pathway Commons

FAUP1 interacts with DDX39A (BioGRID) [PMID 32393512].